# VAMP7

Organism: Homo sapiens
Source: miEAA, NPInter mature

microRNAs (72):
hsa-miR-429, hsa-miR-526b-3p, hsa-miR-124-3p, hsa-miR-595, hsa-miR-136-3p, hsa-miR-1302, hsa-miR-641, hsa-miR-26b-3p, hsa-miR-20a-3p, hsa-miR-32-3p, hsa-miR-1206, hsa-miR-200b-3p, hsa-miR-1298-5p, hsa-miR-200c-3p, hsa-miR-93-3p, hsa-miR-519d-3p, hsa-miR-22-3p, hsa-miR-590-3p, hsa-miR-520h, hsa-miR-2052, hsa-miR-15a-3p, hsa-miR-2054, hsa-miR-17-3p, hsa-miR-147a, hsa-miR-181c-3p,
hsa-miR-553, hsa-miR-592, hsa-miR-106b-3p, hsa-miR-186-3p, hsa-miR-648, hsa-miR-19b-2-5p, hsa-miR-495-3p, hsa-miR-411-3p, hsa-miR-19b-1-5p, hsa-miR-375-3p, hsa-miR-889-3p, hsa-miR-4262, hsa-miR-374a-3p, hsa-miR-513a-3p, hsa-miR-506-3p, hsa-miR-379-3p, hsa-miR-4280, hsa-miR-139-3p, hsa-miR-205-3p, hsa-miR-7-1-3p, hsa-miR-552-3p, hsa-miR-410-3p, hsa-miR-4298, hsa-miR-1197, hsa-miR-376a-5p,
hsa-miR-7-2-3p, hsa-miR-548t-5p, hsa-miR-181d-5p, hsa-miR-19a-3p, hsa-miR-664a-3p, hsa-miR-645, hsa-miR-1305, hsa-miR-106a-3p, hsa-miR-20b-3p, hsa-miR-374b-3p, hsa-miR-520g-3p, hsa-miR-3163, hsa-miR-181a-3p, hsa-miR-1279, hsa-miR-3153, hsa-miR-181b-5p, hsa-miR-580-3p, hsa-miR-380-3p, hsa-miR-3146, hsa-miR-127-3p, hsa-miR-549a-3p, hsa-miR-539-5p
